Gene list: PMC6037039 F4
Species: Homo sapiens
Database: Enrichr library PFOCR Pathways 2023
Study: PMC6037039
Set type: genes read from a pathway figure of a published paper
Resource: https://pfocr.wikipathways.org/

Genes (16):
ASPNAT, CCL5, CDH1, CX3CL1, DYNLRB2, E2F1, EZH2, GPR119, HAS2, HOXC6, IL1A, KLF2, LARP1, MDM2, SPHK1, VEGFA
